Organism: Canis lupus familiaris
Source: Gene Ontology annotations
Aspect: molecular function
Evidence codes: IEA electronic annotation

Genes annotated directly: enables, IEA (4):
CYSLTR1, CYSLTR2, LTB4R, LTB4R2

GO term: leukotriene receptor activity
Combining with a leukotriene to initiate a change in cell activity. Leukotrienes are pharmacologically active substances with a set of three conjugated double bonds; some contain a peptide group based on cysteine.
Identifier: GO:0004974
Parent terms: is a icosanoid receptor activity
Child terms with annotated genes: cysteinyl leukotriene receptor activity (2); leukotriene B4 receptor activity (1)
